Organism: Caenorhabditis elegans
Source: WormCat

Genes (53):
- bli-5 (Kunitz-type protein bli-5)
- bus-17 (Hexosyltransferase)
- bus-2 (Hexosyltransferase)
- bus-8
- C39D10.7 (Chitin-binding type-2 domain-containing protein)
- cbd-1 (Chitin-binding domain protein cbd-1)
- chtb-2 (Chitin binding domain containing chtb-2)
- chts-1 (EGF-like domain-containing protein;Peritrophic membrane chitin binding protein)
- cpg-1 (Chondroitin proteoglycan 1)
- cpg-2 (Chondroitin proteoglycan-2)
- cpg-4 (Chondroitin proteoglycan 4)
- cpg-8 (Chondroitin proteoglycan 8)
- D2045.9 (Glycosyltransferase 25 family member)
- dpy-18 (Prolyl 4-hydroxylase subunit alpha-1)
- dpy-20 (Protein dumpy-20)
- dpy-6 (aECM cysteine-cradle domain-containing protein)
- hst-3.2 (Sulfotransferase domain-containing protein)
- let-268 (Procollagen-lysine,2-oxoglutarate 5-dioxygenase)
- lon-2 (LONg)
- lrpc-1 (Chitin-binding type-2 domain-containing protein)
- mig-22 (Chondroitin sulfate synthase mig-22)
- mlt-3 (SAM domain-containing protein)
- mlt-7 (Peroxidase mlt-7 light chain)
- pcs-1 (Glutathione gamma-glutamylcysteinyltransferase)
- phy-2 (Prolyl 4-hydroxylase subunit alpha-2)
- phy-3 (Fe2OG dioxygenase domain-containing protein)
- phy-4 (Fe2OG dioxygenase domain-containing protein)
- pqn-74 (Chitin-binding type-2 domain-containing protein)
- R02F2.4 (Chitin-binding type-2 domain-containing protein)
- rib-1 (Exostosin-1 homolog)
- rib-2 (Exostosin-like-3 homolog)
- rol-3 (Protein roller-3)
- sqv-5 (Chondroitin sulfate synthase sqv-5;Hexosyltransferase)
- sym-1 (Leucine-rich repeat-containing protein let-4)
- T14B4.9 (Core-2/I-Branching enzyme)
- tpst-1 (Protein-tyrosine sulfotransferase A)
- tpst-2 (Putative protein-tyrosine sulfotransferase)
- tsp-13 (Tetraspanin)
- tsp-15 (Tetraspanin-15)
- tsp-17 (Tetraspanin-17)
- tsp-18 (TetraSPanin family)
- tsp-19 (TetraSPanin family)
- tsp-21 (Tetraspanin-21)
- tsp-4 (Tetraspanin)
- tsp-5 (Tetraspanin)
- tsp-7 (Tetraspanin)
- tsp-8 (Tetraspanin)
- ule-1 (Chitin-binding type-2 domain-containing protein)
- W04G5.5 (PAW domain-containing protein)
- Y48G1C.13 (Chitin-binding type-2 domain-containing protein)
- Y54E5A.5 (Polysaccharide biosynthesis domain-containing protein)
- Y57G11A.2 (Vitelline membrane outer layer protein 1)
- Y73F8A.26 (Leprecan-like alpha-helical domain-containing protein)

Category: Extracellular material: PGI
